Organism: Escherichia coli K-12
Source: Gene Ontology annotations
Aspect: molecular function
Evidence codes: EXP inferred from experiment; IDA direct assay; IEA electronic annotation; IMP mutant phenotype; NAS non-traceable author statement

Genes annotated directly (3):
- folA (dihydrofolate reductase): enables, IDA PMID:14717591; IMP PMID:9012674
- dxr (1-deoxy-D-xylulose 5-phosphate reductoisomerase): enables, IEA
- bdcA (c-di-GMP-binding biofilm dispersal mediator protein): enables, IDA PMID:25244619

Complexes and other annotated entities (2):
- Alkyl hydroperoxide reductase complex: enables, NAS PMID:28270505
- FMN reductase complex: enables, EXP PMID:10480865

GO term: NADPH binding
Binding to the reduced form, NADPH, of nicotinamide-adenine dinucleotide phosphate, a coenzyme involved in many redox and biosynthetic reactions.
Identifier: GO:0070402
Synonyms: NADP (reduced) binding; reduced NADP binding; reduced nicotinamide adenine dinucleotide phosphate binding
Parent terms: is a anion binding; is a NADP binding
